GO term: toll-like receptor TLR6:TLR2 signaling pathway
Species: Sus scrofa
Database: Gene Ontology annotations
Description: The series of molecular signals initiated by a ligand binding of a heterodimeric TLR6:TLR2 complex, followed by transmission of the signal by the activated receptor, and ending with the regulation of a downstream cellular process, e.g. transcription.
Identifier: GO:0038124
Synonyms: TLR2:TLR6 signaling pathway; toll-like receptor TLR6:TLR2 signalling pathway
Parent terms: is a toll-like receptor signaling pathway
Aspect: biological process
Evidence codes: IEA electronic annotation

Genes annotated directly: involved in, IEA (4):
MYD88, TLR6, TLR2, RELA
